Transcription factor: aop (anterior open)
Organism: Drosophila melanogaster
Source: TFLink, small- and large-scale evidence

Targets (126):
Acbp1, Act5C, ago, Alg3, alpha-catenin-related-RA, alpha-Catr, alpha-Man-IIb, aop, aos, Atet, Atg4b, bab2, Best1, blot, blot-RB, blot-RC, brwl, bun, bys, Ccdc114, CG12929, CG12929-RA, CG12929-RB, CG13775, CG13775-RA,
CG16787, CG16815, CG17681, CG17681-RA, CG1812, CG31149-RA, CG32043-RC, CG32066, CG32782-RC, CG3349, CG34290, CG42613, CG43163, CG43954, CG44838, CG5196, CG6592, CG8003, CG8281, CG8500, CG9406, cib, Clic, Dab, dikar,
dro6-RA, Drsl6, dve, dx, E(spl)mgamma-HLH, ec, edl, Fas1, gol, Hibch, htl, insb, insc, jing, jog-RB, knrl, Kr, kst, l(2)not2, Lasp, lobo, Magi, Mpc1, msi, msi-RB,
mth, mthl5, MtnA, MYPT-75D, Nadk1a, nuf, nuf-RB, Nup93-1, nw, PAN3, pbl, pdm2, pico, Piezo, plum, pod1, pros, Prosap, Ptp61F, Rala, RapGAP1, RasGAP1, raskol, RhoGAP19D, ro,
RpL31, RpL7A, RpS29, RpS6, scrib, SKIP, sktl, Socs36E, spi, sv, T48, Tis11, Tlk, tlk-RC, Toll-6, Toll-7, Traf4, Trim9, TTLL4B, twz, Uck, unc-5, veil, wake, wgn,
zfh2
